# immunodeficiency 11B

Organism: Xenopus tropicalis
Source: Alliance of Genome Resources disease annotations
Evidence codes: IEA electronic annotation

A T cell deficiency characterized by defects in T-cell activation, increased IgE, eosinophilia and early childhood onset of moderate to severe atopic dermatitis that has material basis in heterozygous mutation in the CARD11 gene on chromosome 7p22.2.

Associated genes (1):
- card11 (caspase recruitment domain family member 11): implicated via orthology, IEA based on CARD11 (Hsa)

Identifier: DOID:0111958
Synonyms: atopic dermatitis, elevated IgE, and eosinophilia; IMD11B; immunodeficiency 11B with atopic dermatitis
Parent terms: is a autosomal dominant disease; is a T cell deficiency
